Male specific lethal complex (MSL)
Drosophila melanogaster, FlyBase gene groups

Identifier: FBgg0000283
Parent terms: subgroup of Chromatin modifying complexes (CHR-MOD-C)

Members (7):
lncRNA:roX1, lncRNA:roX2, mle, mof, msl-1, msl-2, msl-3
